Organism: Homo sapiens
Source: Human Phenotype Ontology gene annotations

Genes with this phenotype in their diseases (1):
- SCN4A (sodium voltage-gated channel alpha subunit 4): Paramyotonia congenita of Von Eulenburg (ORPHA:684, frequent)

Phenotype: Myotonia of the jaw
Slowed relaxation of muscles in the jaw.
Identifier: HP:0012901
Parent terms: is a Myotonia
